Disease: severe congenital neutropenia 7
Species: Danio rerio
Database: Alliance of Genome Resources disease annotations
Description: A severe congenital neutropenia characterized by onset of recurrent infections in infancy or early childhood, peripheral neutropenia but normal granulocyte maturation in the bone marrow that has material basis in homozygous or compound heterozygous mutation in the CSF3R gene on chromosome 1p34.3.
Identifier: DOID:0112129
Synonyms: autosomal recessive severe congenital neutropenia 7; autosomal recessive severe congenital neutropenia due to CSF3R deficiency; SCN7
Parent terms: is a severe congenital neutropenia; is a autosomal recessive disease
Evidence codes: IEA electronic annotation

Associated genes (1):
- csf3r (colony stimulating factor 3 receptor): implicated via orthology, IEA based on CSF3R (Hsa)
